liposarcoma
Homo sapiens, DisGeNET, curated associations

UMLS: C0023827
Class: Neoplastic Process

Associated genes (6):
- CDK4 (cyclin dependent kinase 4): score 0.60; CGI, CTD; 2 papers
- FRS2 (fibroblast growth factor receptor substrate 2): score 0.33; CGI; 0 papers
- FASN (fatty acid synthase): score 0.32; CTD; 1 papers
- NF1 (neurofibromin 1): score 0.31; CTD; 1 papers
- YEATS4 (YEATS domain containing 4): score 0.31; CTD; 1 papers
- CDK6 (cyclin dependent kinase 6): score 0.30; CGI; 0 papers
